PMC8899028-Table 1.docx-0-CDX2 CDX2
Homo sapiens, Enrichr library Rummagene transcription factors

Study: PMC8899028
Set type: gene sets mined from supplementary tables of open-access papers
Resource: https://rummagene.com/

Genes (51):
CRNKL1 FAM47C CHIC2 FAM47DP CRBN FGF4 CRTC3 EPHA3 CTNNB1 DICER1 FANCC CHD2 FANCA CSF3R ERBB4 CIITA ERBB2 FAM47A CUL3 ERCC4 FGF3 FAM47B ERCC1 FGFR3 CSF1R
CRLF2 FAM135B EREG CTNND2 CIC CYSLTR2 DNMT3A FANCG FGF19 FGFR2 DDR2 EWSR1 FBXW7 EZH2 FES FAT1 EGFR CHEK1 ERBB3 DPYD ERCC2 ERCC6 ESR1 FGFR1 EPHA2
CHEK2
